Disease: Short stature
Species: Homo sapiens
Database: DisGeNET, all sources
UMLS: C0349588
Class: Finding

Score 0.3 or more (10):
EIF4A3, AMMECR1, FBXL3, PUS7, RSPH4A, IGFALS, SLC2A2, IQSEC1, KDM3B, SLC10A7

Score 0.1 to 0.3 (1117):
AARS1 ABL1 ACP5 ACTA1 ACTB ADAR AGA ACAN AGL AHSG AKT1 ALDH3A2 ALDOA ALOX12B ALPL AMPD2 ANK1 FAS AQP2 AQP4 STS ARSL ARVCF ASAH1 ASL
ZFHX3 ATM RERE ATP5F1D ATP6V1A ATP6V1B2 ATP6V1E1 ATP7A ATR ATRX AVPR2 ADGRB3 BBS1 BBS2 BBS4 BCR BDNF BLM BMP2 BMPR1A BMPR1B BRCA1 BRAF BRCA2 BTK
BUB1 BUB1B C1R C1S CFAP410 CA2 CA8 CACNA1A CACNA1B CAMK2B CASP8 CASR CAV1 RUNX2 RUNX1T1 CBL SERPINH1 CDH3 CDK6 CDKN1C CDSN CLGN CENPE CHD4 CHRNA7
CHRNG ERCC8 CLCN5 CLCN7 CLTC COL1A1 COL1A2 COL2A1 COL3A1 COL5A1 COL5A2 COL6A2 COL7A1 COL9A1 COL9A2 COL9A3 COL11A1 COL11A2 COMT COX7B CREBBP CRKL NKX2-5 CTBP1 CTNS
CTNND2 CTSK CYB5A CYP11B1 CYP17A1 CYP19A1 CYP27B1 DDB2 DDOST DDX3X DHCR7 DIAPH1 DKC1 DMD DMP1 DNM1 DNA2 DYNC1H1 DYNC1I2 DNMT3B DPH1 DPP6 SLC26A2 DVL3 DYRK1A
ECE1 EDN3 EDNRB PHC1 EEF1A2 EFNB1 EHHADH ELN EP300 ERCC1 ERCC2 ERCC3 ERCC4 ERCC5 ERCC6 ERF EXT1 EXT2 EXTL3 EYA1 FANCA FANCC FANCD2 FANCE BPTF
FANCB FANCF FANCG FBN1 GPC4 FGD1 FGF8 FGF12 FGFR1 FGFR3 FGFR2 FOXG1 FOXE1 FLG FLI1 FLII FLNA FLNB FMR1 AFF2 FN1 FSHR NR5A1 FUCA1 FUT8
KDSR FZD2 G6PC1 SLC37A4 GABRB2 GABRD GABRE GABRG2 GAS1 GATA1 GATA4 GBA1 GDNF GH1 GHR GHSR GJA1 GJB2 GJB3 GK GLA GLB1 GLE1 GLI2 GLI3
GM2A GNAS GP1BB GPD1 GRIA3 GRIA4 GRIN2A GRIN2D GRM1 GTF2E2 GTF2I BRF1 GUSB GYS2 HBA1 HBA2 HCCS HCFC1 HELLS HLA-DQA1 HLA-DQB1 HMGB3 HNF4A HNRNPA1 HNRNPA2B1
HNRNPH2 HNRNPU HOXD13 HPRT1 HRAS HSD11B2 HSD17B4 HSPG2 HYAL1 IDH1 IDH2 IDUA IGBP1 IGF1 IGF1R IGF2 IHH INHA INSR SNHG14 ITGA7 ITGB6 KCNA2 KCNA4 KCNB1
KCNC3 KCND1 KCNJ1 KIF22 KRAS L1CAM AFF3 LAMA5 LEPR LETM1 LFNG LHX1 LIFR LIG4 LIMK1 LMNA LMX1B LRP5 LTBP2 LTBP3 SMAD4 MAF MECP2 MEIS2 MGAT2
MGP KMT2A MMP2 MMP9 MMP13 MPL MPV17 MRE11 MT-ATP6 MT-CO1 MT-CO2 MT-CO3 MT-ND1 MT-ND4 MT-ND5 MT-ND6 NR4A2 MT-TF MT-TH MT-TK MT-TL1 MT-TP MT-TQ MT-TS1 MT-TS2
MT-TW TRIM37 MVK MYCN MYH3 MYH7 MYH8 MYL2 NBN NDN NEK1 NEU1 NF1 NFE2L2 NODAL NOTCH2 NOTCH3 NPHP1 NPR2 NRAS NRTN NTRK2 ROR2 OCRL OGDH
TNFRSF11B SIX6 OSBP OTX2 P4HB PARN PAX1 PAX6 PCCA PCCB PCNA PCNT PDE3A PDE4D PDE6D ENPP1 SLC26A4 PEX1 PEX6 PEX10 PEX12 PEX13 PEX14 PGM1 PGM3
PHEX PHKA2 PHKB PHKG2 PIK3C2A PIK3CA PIK3R1 PLEC PLOD2 PLP1 EXOSC9 POLA1 POLE POLG POLR2E POR POU1F1 CTSA PPP1CB PPP3CA PRKACA PRKAR1A MAPK1 MAP2K1 MAP2K2
DNAJC3 PROP1 PRPS1 PSMD11 PTCH1 PTEN PTHLH PTH1R PTPN11 PEX19 PEX2 PEX5 ALDH18A1 PYGB PYGL RAD21 RAD51 RAD51C RAF1 RAP1A RAP1B RASA2 RB1 RBBP8 DPF2
RET RFC2 RIT1 ROBO1 ROS1 RPL5 RPL10 RPL11 RPL15 RPL18 RPL26 RPL27 RPL35A RPS6KA3 RPS7 RPS10 RPS15A RPS17 RPS19 RPS23 RPS24 RPS26 RPS27 RPS28 RPS29
RRAS RREB1 CLIP1 RYR1 SALL1 MSMO1 SCN3A SCN4A SCN8A SDHA SDHB SDHC SDHD SHH SHOX STIL SIM1 SIX3 SKI SKIC2 SLC1A2 SLC2A1 SLC4A1 SLC5A5 SLC6A8
SLC12A1 SLC34A1 SMARCA2 SMARCA4 SMARCB1 SMARCC2 SMARCE1 SMPD1 SMS SNRPB SNRPN SON SOS1 SOS2 SOX2 SOX3 SOX4 SOX9 SOX11 SPARC SRP54 SRY STAT1 STAT3 STAT5B
STIM1 STXBP1 SULT2B1 ABCC8 TAF6 TAF13 MAP3K7 TBX1 TBCE TBX2 TBX15 TBX3 HNF1B CRIPTO TERC TERT TFAP2A TG TGFB3 TGIF1 TGM1 NKX2-1 TNNI2 TNNT3 TOP3A
TP53 TPM2 TPM3 TPO TRH TRPS1 TSHR TTN TTPA HIRA TWIST1 UBE3A UFD1 SLC35A2 UROS USH2A KDM6A VCP VDR VLDLR CLIP2 WHCR NSD2 WNT1 WNT7A
WRN WT1 XPA XPC XRCC2 XRCC4 YWHAG ZIC2 MKRN3 ZBTB16 ZNF148 RNF113A ALMS1 PAX8 AIMP2 KAT6A LHX3 SHOC2 FGF23 KMT2D AAAS HMGA2 AP3B2 MKKS GDF5
DGCR6 LZTR1 ESS2 USP9X KDM5C SMC1A NAA10 LAGE3 ARID1A TRRAP CDC45 SRPX CUL4B SMARCA5 OFD1 PPM1D PEX3 KCNAB2 IKBKG CPZ CDK10 CASK PDE8B TP63 DNAH17
DCHS1 ABCB11 STX16 MBTPS1 TNFRSF11A PEX11B SUCLA2 BANF1 FGF18 HESX1 SYNGAP1 CCN6 SYNJ1 AP1S2 HERC2 FOXH1 BAZ1B SEMA5A SLC7A7 PAPSS2 SMC3 CTDP1 AP4M1 BUB3 HACD1
BMP15 LARGE1 NOG COPB2 TRIP13 TRIP12 TRIP11 SNAP29 EFTUD2 LONP1 NRXN3 RECQL4 PEX16 ECEL1 EIF2AK3 CHST3 KIF23 TBX4 ADAMTS2 CHD1L GTF2IRD1 PREPL SEC24C SKIC3 IQCB1
CEP135 PUM1 CEP57 ADAMTSL2 SEMA3E IFT140 HDAC4 PTDSS1 CUL7 GINS1 ZBTB24 KIAA0753 MED24 SEC24D ZBED4 TECPR2 FIG4 WASHC5 DENND4B ARNT2 NCAPD2 MFN2 KIF14 MED12 DGCR2
FARSB ABCB6 HUWE1 PTPRU PQBP1 MKRN3-AS1 RAD50 AASS CD96 SF3B4 ZMPSTE24 CWC27 TRAIP TUBB4A EMG1 N4BP2L2 MAD2L2 COG5 ZBTB18 SLC9A6 SEC23B SEC23A SEMA3C DEAF1 HYOU1
RNASEH2A SLC19A2 COLEC10 MTHFS KLF1 CTCF EBP DLL3 AP4B1 YME1L1 PLK4 STAG2 SIX2 RAI1 KIF1C WDR4 SEPTIN9 GJB6 SDCCAG8 CPLX1 SRCAP TXNL4A PNPLA6 POP1 MAPRE2
SLC27A5 SPINK5 TLK2 IFT27 CIT POLR3A AP4S1 WDR6 RPL35 TREX1 B4GALT7 MRAS RASA3 PUF60 CHSY1 CNKSR2 CEP164 TRAK1 DHX30 RAB3GAP1 RAB18 TRIM32 CEP152 PDZRN3 KDM1A
IQSEC2 SPART TAB2 POGZ ANKLE2 VPS13A EXOC6B KATNIP DDHD2 NCAPD3 DMXL2 SATB2 WASHC4 SZT2 UBR4 USP24 OBSL1 SPECC1L MED13L ADNP EXOSC2 MLYCD SLC7A8 AP4E1 GPR161
BRD4 TGDS HAAO MACF1 SPIDR KAT6B ATP6V0A2 LEMD3 SHPK NPAP1 H2AP DSTYK RAB3GAP2 NIPBL COG4 POLR1A RTTN CLIC4 SAMHD1 SIN3A SH2B1 PARS2 NECAP1 AUTS2 WIPI2
TCTN3 KIFBP ZBTB20 IFT54 ABCA12 IFT172 PTPN22 PHGDH B3GAT3 TINF2 TBL2 CYFIP2 NPHP3 AFF4 INVS INTU GPR78 TUBGCP4 BBS9 AHDC1 PCLO DLL1 CCDC22 LAMTOR2 OSTM1
IFT81 SETD2 UBE2T ANKRD11 PSMC3IP PYCR2 GMPPB GMPPA SEC61A1 SLC25A24 DONSON SCAPER SMARCAL1 DUOX2 CDON PDE11A TBX22 SOST TPRKB PAM16 WDPCP MLXIPL IFT52 ABHD5 RDH11
SBDS RLIM NIN PHF20 TMEM216 DACT1 MBTPS2 ACTL6B UFC1 NBAS DYNC2LI1 OTUD6B PTRH2 SUFU RAB23 WWOX RTEL1 ATP8A2 INPP5K MAP3K20 ADA2 FGFRL1 WNT4 RIN2 RNF216
DGCR8 PRMT7 TMCO1 NDUFB11 MAGEL2 LZTFL1 SAMD9 NDE1 BCOR NSUN2 NCAPG2 MKS1 BPNT2 PPP2R3C RNF31 IFT57 DYNC2I1 FANCL RBM28 WRAP53 MSTO1 RFWD3 SETD5 BBS7 FANCI
TYW1 TRAPPC14 VPS53 SLC29A3 UFSP2 ACER3 SLC35C1 NOP10 PLXNA3 RNPC3 SLC39A4 CHD7 OSGEP NHP2 ZNF446 PEX26 VAC14 IARS2 POLR3B WDR11 NUP133 CDK5RAP2 TBC1D23 MBD5 MCTP2
CPAP TMEM165 HDAC8 ZC4H2 MRPS22 FAM20C PSMG2 KIF15 KNL1 PNPLA2 NUP107 THOC2 SELENON THAP11 SHROOM4 PRR12 ARID1B MTA3 HACE1 WDR35 IFT80 MYH7B FANCM EPG5 WDR19
NLRC4 TRPV4 ALOXE3 FKBP10 TRAPPC11 PIEZO2 FAM111A PRDM16 SMOC1 SLC39A8 XYLT1 IFIH1 IRF2BPL STRA6 FBRS NSD1 LMBR1 NXN SIL1 GZF1 ARV1 PORCN ACD CPLANE1 SECISBP2
GNPTAB RNASEH2B EFL1 FAT4 ROGDI MCPH1 USB1 DYNC2H1 TBL1XR1 PALB2 BBS10 TTC21B EHMT1 CLMP UBA5 DHDDS CEP76 GRHL2 GREB1L PGAP1 CENPT CTC1 CEP290 TTI2 HKDC1
NUBPL CEP63 EDEM3 ADAMTS10 LAS1L RAB33B CDCA7 SPRTN CCDC8 BRIP1 OBSCN ARL6 ATRIP RNASEH2C ANTXR1 POLR3GL PHF6 HOOK3 SLX4 GNPTG KISS1R HES7 LOXL3 ORAI1 MFSD2A
TMEM87B PPP1R15B WDR73 DISP1 USP45 COL27A1 TUBGCP6 LHX4 DYNC2I2 UBE3B KLC4 RSPRY1 TSR2 TMEM67 SLC39A13 ATPAF2 RFT1 COG7 CCNQ BBIP1 MARS2 TRMT10A IFT43 TP53RK NACC1
ADAT3 NLRP3 NUS1 ANTXR2 CYP2R1 SDR9C7 SP7 TRAPPC6B TTC8 MTFMT ANKS3 WDR81 CYP4F22 B3GALT6 GJB4 TBC1D20 PROKR2 TANGO2 BBS5 UROC1 DNAJC21 RIPPLY2 AMER1 SLC34A3 A2ML1
GSC PWAR1 MESP2 AQP4-AS1 CEP120 KCTD7 ESCO2 CFAP418 VPS13B USP51 SASS6 RNF168 BBS12 ARX ADAMTS17 ASXL1 ZFC3H1 ARID2 UBR1 FLCN TUBB CERS3 VWCE JMJD1C RSPH9
SEMA3D STAC3 MCM9 DYNLT2B NALCN ASPM NPHP4 KANSL1 SLC13A5 WDR62 SUMF1 PNPLA1 FAM149B1 SNORD115-1 CCDST ASPNAT SLC6A19 ITIH6 TUBB2B NIPAL4 HCN1 FAM111B KIF7 IFITM5 IYD
MYMK CHCHD10 SOHLH1 GTF2H5 DUOXA2 MIR17HG DPRX LIPN SDHAF1 PWRN1 SNORD116-1 KLLN RNU4ATAC LINC00624 NPHP3-ACAD11 PTCHD1-AS DNAH17-AS1
